Magnesium transporting p-atpases (MAGT)
Drosophila melanogaster, FlyBase gene groups

Identifier: FBgg0002065
Parent terms: subgroup of P-type atpases (P-ATPASE)

Members (1):
- l(2)k05819 (lethal (2) k05819)
